Organism: Mus musculus
Source: MSigDB 2026.2.Mm, GO biological process

Members (892):
2010103J01Rik, 4933404K08Rik, 6720427I07Rik, 8030442B05Rik, A1cf, Aars1, Abcf1, Ace, Aco1, Adar, Adarb2, Ago1, Ago2, Ago3, Ago4, Aire, Ajuba, Akap6, Akt1, Akt1s1, Akt2, Alkbh1, Alkbh3, Alkbh5, Ang,
Ang2, Ang4, Ang5, Ang6, Angel2, Apex1, Aplp1, Apobec1, App, Arid5a, Atg14, Atxn3, Axin2, B3gntl1, Bank1, Barhl2, Bc1, Bcdin3d, Bcl3, Bmp4, Boll, Brf1, Btg2, Bzw1, Bzw2,
C1qbp, Cacng7, Calcr, Calr, Caprin1, Carhsp1, Cav1, Cdc37, Cdk4, Cdk5rap1, Celf1, Celf2, Cep112, Cfap161, Cirbp, CK137956, Ckap5, Clp1, Cnbp, Cnot1, Cnot10, Cnot2, Cnot3, Cnot4, Cnot6,
Cnot6l, Cnot7, Cnot8, Cnot9, Coa3, Cpeb1, Cpeb2, Cpeb3, Cpeb4, Cryz, Csdc2, Csde1, Ctif, Cul4a, Cyfip1, Cyp1b1, Dap, Dapk1, Dapk3, Dapl1, Dazl, Dcaf12, Dcp1a, Dcp1b, Dcp2,
Dcps, Ddx25, Ddx39b, Ddx3x, Ddx49, Ddx6, Depdc5, Dgcr8, Dhfr, Dhx29, Dhx36, Dhx9, Dicer1, Dis3l2, Dkc1, Dnajc1, Dnajc3, Dnd1, Dus3l, Dxo, E2f1, Eef2, Eef2k, Eefsec, Eif1,
Eif2a, Eif2ak1, Eif2ak2, Eif2ak3, Eif2ak4, Eif2b1, Eif2b2, Eif2b3, Eif2b4, Eif2b5, Eif2s1, Eif2s2, Eif2s3x, Eif2s3y, Eif3b, Eif3e, Eif3k, Eif4a1, Eif4a3, Eif4a3l1, Eif4a3l2, Eif4e, Eif4e2, Eif4ebp1, Eif4ebp2,
Eif4ebp3, Eif4enif1, Eif4g1, Eif4g2, Eif4g3, Eif5, Eif5b, Eif6, Elavl1, Elavl4, Elob, Elobl, Eloc, Enc1, Endou, Ep300, Epb41l5, Epha4, Eprs1, Erbb2, Etf1, Fam76b, Fastk, Fastkd1, Fastkd2,
Fastkd3, Fastkd5, Fbll1, Fbxo4, Fbxw8, Fech, Fmr1, Focad, Foxo3, Fto, Fus, Fxr1, Fxr2, Gapdh, Gapdhrt, Gapdhrt2, Gcn1, Gcnt2, Gdnf, Gemin5, Gigyf1, Gigyf2, Gm12505, Gm13648, Gm14827,
Gm20732, Gm29371, Gm35368, Gm58354, Gpr155, Grb7, Gsk3b, Gspt1, Gtdc1, Gtsf1, Guf1, Gzmb, Gzmc, Habp4, Hbb-bs, Helz, Helz2, Hhex, Hnf1a, Hnrnpa0, Hnrnpd, Hnrnpl, Hnrnpu, Htatip2, Ifrd2,
Igf1, Igf2bp1, Igf2bp2, Igf2bp3, Igfbp5, Ikbke, Il6, Ilf3, Impact, Inpp5e, Ins1, Ins2, Ireb2, Itga2, Jak2, Jmjd4, Khdrbs1, Khnyn, Khsrp, Klhl25, Krt13, Krt17, L1td1, Lamtor1, Larp1,
Larp4, Larp4b, Limd1, Lin28a, Lin28b, Lincmd1, Lncppara, Lrpprc, Lsm1, Lsm14a, Mael, Malsu1, Map3k20, Mapk1, Mapk3, Mapk8, Mapk9, Mapkapk2, Mapkapk5, Matr3, Mecp2, Meioc, Metap2, Mettl1, Mettl14,
Mettl16, Mettl18, Mettl3, Mettl4, Mettl5, Mettl8, Mex3d, Mif4gd, Mir100, Mir101a, Mir101b, Mir103-1, Mir103-2, Mir105, Mir106a, Mir106b, Mir107, Mir10a, Mir10b, Mir122, Mir1224, Mir1247, Mir1249, Mir124a-1, Mir124a-2,
Mir124a-3, Mir1251, Mir125a, Mir125b-1, Mir125b-2, Mir127, Mir129-1, Mir129-2, Mir1306, Mir130a, Mir132, Mir133a-1, Mir133a-2, Mir133b, Mir134, Mir135a-1, Mir135a-2, Mir135b, Mir136, Mir137, Mir138-1, Mir138-2, Mir139, Mir140, Mir141,
Mir142, Mir142b, Mir143, Mir144, Mir145a, Mir146, Mir146b, Mir147, Mir148a, Mir148b, Mir149, Mir150, Mir151, Mir152, Mir153, Mir154, Mir155, Mir15a, Mir16-1, Mir16-2, Mir17, Mir17hg, Mir18, Mir181a-1, Mir181a-1hg,
Mir181a-2, Mir181b-1, Mir181b-2, Mir181c, Mir182, Mir183, Mir184, Mir185, Mir186, Mir187, Mir188, Mir18b, Mir190a, Mir190b, Mir191, Mir1912, Mir192, Mir193a, Mir193b, Mir194-1, Mir194-2, Mir195a, Mir196a-1, Mir196a-2, Mir196b,
Mir199a-1, Mir199a-2, Mir199b, Mir19a, Mir19b-1, Mir19b-2, Mir1a-1, Mir1a-2, Mir1b, Mir200a, Mir200b, Mir200c, Mir203, Mir205, Mir206, Mir207, Mir208a, Mir208b, Mir20a, Mir20b, Mir210, Mir212, Mir214, Mir215, Mir216a,
Mir216b, Mir217, Mir218-1, Mir218-2, Mir219a-1, Mir219a-2, Mir21a, Mir21b, Mir21c, Mir221, Mir223, Mir224, Mir23a, Mir23b, Mir24-1, Mir24-2, Mir25, Mir26a-1, Mir26a-2, Mir26b, Mir28a, Mir290a, Mir291a, Mir291b, Mir292,
Mir294, Mir295, Mir296, Mir298, Mir299a, Mir29a, Mir29b-1, Mir29b-2, Mir29c, Mir300, Mir301, Mir302a, Mir302b, Mir302c, Mir302d, Mir30a, Mir30b, Mir30c-1, Mir30c-2, Mir30d, Mir30e, Mir31, Mir3107, Mir32, Mir320,
Mir322, Mir323, Mir324, Mir326, Mir327, Mir328, Mir33, Mir330, Mir331, Mir335, Mir337, Mir338, Mir339, Mir340, Mir342, Mir344, Mir344-2, Mir344b, Mir344c, Mir344d-1, Mir344d-2, Mir344d-3, Mir344e, Mir344f, Mir344g,
Mir344i, Mir345, Mir346, Mir34a, Mir34b, Mir34c, Mir350, Mir351, Mir361, Mir363, Mir367, Mir369, Mir370, Mir374b, Mir374c, Mir375, Mir377, Mir378a, Mir381, Mir382, Mir383, Mir384, Mir3960, Mir409, Mir410,
Mir412, Mir423, Mir425, Mir429, Mir431, Mir433, Mir434, Mir448, Mir449a, Mir449b, Mir449c, Mir450-1, Mir450-2, Mir450b, Mir451a, Mir451b, Mir452, Mir455, Mir463, Mir466l, Mir471, Mir484, Mir486, Mir487b, Mir488,
Mir489, Mir490, Mir491, Mir494, Mir495, Mir496a, Mir497, Mir497b, Mir499, Mir500, Mir501, Mir503, Mir504, Mir505, Mir511, Mir539, Mir540, Mir541, Mir542, Mir544, Mir551b, Mir574, Mir582, Mir592, Mir599,
Mir615, Mir652, Mir653, Mir654, Mir665, Mir668, Mir671, Mir672, Mir673, Mir674, Mir675, Mir676, Mir684-1, Mir684-2, Mir692-1, Mir7-1, Mir7-2, Mir708, Mir711, Mir7116, Mir744, Mir7578, Mir760, Mir761, Mir764,
Mir767, Mir770, Mir7b, Mir802, Mir872, Mir873a, Mir874, Mir875, Mir876, Mir877, Mir879, Mir883a, Mir883b, Mir9-1, Mir9-2, Mir9-3, Mir92-1, Mir92-2, Mir93, Mir96, Mir98, Mir99a, Mir99b, Mir9b-1, Mirlet7a-1,
Mirlet7a-2, Mirlet7b, Mirlet7c-1, Mirlet7c-2, Mirlet7d, Mirlet7e, Mirlet7f-1, Mirlet7f-2, Mirlet7g, Mirlet7i, Mknk1, Mlh1, Mov10, Mov10l1, Mpv17l2, Mrpl1, Mrpl13, Mrpl4, Msi1, Msi2, Mtg1, Mtg2, Mtor, Mvk, Myd88,
Naf1, Nanos1, Nanos2, Nanos3, Nat10, Ncbp1, Ncbp2, Ncbp3, Nck1, Nck2, Ncl, Neurl1a, Nfat5, Ngdn, Ngrn, Niban1, Nicol1, Nlrp5, Nmnat2, Noct, Nolc1, Npm1, Nprl2, Nrde2, Nsun2,
Nsun3, Nsun5, Nudt21, Nynrin, Ogfod1, Ogt, Otud6b, Pabpc1, Pabpc1l, Pabpc4, Pabpc4l, Pabpn1, Pabpn1l, Padi6, Paip1, Paip2, Paip2b, Pan2, Pan3, Parn, Parp16, Parp9, Patl1, Patl2, Pcbp1,
Pcbp4, Pcif1, Pde12, Per1, Phax, Pias4, Pink1, Piwil1, Piwil2, Piwil4, Pkm, Pkp1, Pld1, Plekhn1, Plxnb2, Pml, Pnldc1, Pnpt1, Poldip3, Ppp1ca, Ppp1r15a, Ppp1r15b, Prg3, Prkaa1, Prkaa2,
Prkca, Prkch, Prkdc, Prmt1, Prr16, Prrc2a, Prrc2b, Prrc2c, Pstk, Ptafr, Ptk2b, Pum1, Pum2, Pum3, Pura, Purb, Pus7, Pym1, Qki, Rack1, Rara, Rbm10, Rbm24, Rbm3, Rbm33,
Rbm38, Rbm4, Rbm46, Rbm47, Rbm4b, Rbms1, Rbms2, Rbms3, Rbx1, Rc3h1, Rc3h2, Rgn, Rgs2, Rheb, Rida, Ripk1, Rmnd1, Rnasel, Rnf139, Rnf152, Rnh1, Rock1, Rock2, Rpl10, Rpl13a,
Rpl38, Rpl5, Rplp1, Rplp1rt, Rps27l, Rps3, Rps4x, Rps6kb1, Rps6kb2, Rptor, Rpusd3, Rpusd4, Rraga, Rragc, Rxra, S100a9, Samd4, Samd4b, Samtor, Sars1, Scgb1a1, Sco1, Scrib, Secisbp2, Secisbp2l,
Senp1, Sepsecs, Serbp1, Serp1, Sesn2, Sgms1os1, Sh3bgrl, Shfl, Shmt1, Shmt2, Slc11a1, Slc6a6, Slfn2, Smyd5, Spout1, Srp9, Srsf1, Ssb, Stat3, Syncrip, Taco1, Taf15, Tarbp2, Tardbp, Tbk1,
Tbrg4, Tcof1, Tdrd7, Tent2, Tent4a, Tent4b, Tent5a, Tent5b, Tent5c, Tent5d, Tex19.1, Tgfb1, Thbs1, Thrap3, Tia1, Tial1, Tifab, Tirap, Tmed2, Tnf, Tnfrsf1b, Tnrc6a, Tnrc6b, Tnrc6c, Tob1,
Tpr, Traf2, Traf3ip2, Traf5, Trap1, Trdmt1, Trim71, Trmt10c, Trnau1ap, Trp53, Trub1, Trub2, Tsc2, Tsn, Tsnax, Tut1, Tut4, Tut7, Tyms, Ucn, Uhmk1, Unk, Upf1, Upf3a, Upf3b,
Uqcc2, Usp16, Usp4, Usp5, Vegfa, Vim, Vip, Wapl, Wdr24, Wdr4, Wt1, Wtip, Xpo5, Xrn1, Ybx1, Ybx2, Ythdc1, Ythdf1, Ythdf2, Ythdf3, Ywhag, Zar1, Zar1l, Zc3h10, Zc3h12a,
Zc3h12b, Zc3h12c, Zc3h12d, Zc3h14, Zc3h18, Zc3h7a, Zc3h7b, Zcchc17, Zcchc4, Zfp36, Zfp36l1, Zfp36l2, Zfp36l3, Zfp385a, Zfp598, Zmpste24, Zswim8

Gene list: GOBP_POST_TRANSCRIPTIONAL_REGULATION_OF_GENE_EXPRESSION
post-transcriptional regulation of gene expression
Exact source: GO:0010608
